Organism: Homo sapiens
Source: Harmonizome dataset HMDB Metabolites of Enzymes
Set type: metabolite
Association: protein-metabolite associations by manual literature curation
Measurement: association by literature curation

Genes (34):
- APOA1 (apolipoprotein A1)
- APOA4 (apolipoprotein A4)
- APOA5 (apolipoprotein A5)
- APOB (apolipoprotein B)
- APOC3 (apolipoprotein C3)
- APOE (apolipoprotein E)
- CD36 (CD36 molecule (CD36 blood group))
- CEL (carboxyl ester lipase)
- CES1 (carboxylesterase 1)
- CETP (cholesteryl ester transfer protein)
- CPT1A (carnitine palmitoyltransferase 1A)
- CPT1B (carnitine palmitoyltransferase 1B)
- CPT2 (carnitine palmitoyltransferase 2)
- DGAT1 (diacylglycerol O-acyltransferase 1)
- DGAT2 (diacylglycerol O-acyltransferase 2)
- LIPA (lipase A, lysosomal acid type)
- LIPC (lipase C, hepatic type)
- LIPE (lipase E, hormone sensitive type)
- LIPF (lipase F, gastric type)
- LIPG (lipase G, endothelial type)
- LPL (lipoprotein lipase)
- MGLL (monoglyceride lipase)
- MOGAT1 (monoacylglycerol O-acyltransferase 1)
- MOGAT2 (monoacylglycerol O-acyltransferase 2)
- MOGAT3 (monoacylglycerol O-acyltransferase 3)
- MTTP (microsomal triglyceride transfer protein)
- P4HB (prolyl 4-hydroxylase subunit beta)
- PLB1 (phospholipase B1)
- PNLIP (pancreatic lipase)
- PNLIPRP1 (pancreatic lipase related protein 1)
- PNLIPRP2 (pancreatic lipase related protein 2 (gene/pseudogene))
- PNPLA3 (patatin like domain 3, 1-acylglycerol-3-phosphate O-acyltransferase)
- PNPLA4 (patatin like domain 4, phospholipase and triacylglycerol lipase)
- SLC27A1 (solute carrier family 27 member 1)

Set: TG(24:1(15Z)/o-18:0/18:4(6Z,9Z,12Z,15Z))
Link: http://www.hmdb.ca/metabolites/HMDB52391
